methylation-dependent protein binding
Rattus norvegicus, Gene Ontology annotations

Binding to a protein upon methylation of the target protein.

Identifier: GO:0140034
Parent terms: is a modification-dependent protein binding
Aspect: molecular function
Evidence codes: IEA electronic annotation; ISO sequence orthology; ISS sequence or structural similarity

Genes annotated directly (3):
- L3mbtl3 (L3MBTL histone methyl-lysine binding protein 3): enables, IEA; ISO
- Phf20l1 (PHD finger protein 20-like 1): enables, ISO
- Sgf29 (SAGA complex associated factor 29): enables, ISS; IEA; ISO
